regulation of G2/M transition of mitotic cell cycle (GO:0010389)
Mus musculus, miEAA, GO Annotations indirect mature

microRNAs (25):
mmu-miR-491-5p, mmu-miR-125a-3p, mmu-miR-302d-3p, mmu-miR-10b-5p, mmu-miR-34b-5p, mmu-miR-344g-3p, mmu-miR-291b-3p, mmu-miR-425-5p, mmu-miR-294-3p, mmu-miR-295-3p, mmu-miR-3065-5p, mmu-miR-3473d, mmu-miR-181a-5p, mmu-miR-291a-3p, mmu-miR-674-5p, mmu-miR-3078-5p, mmu-miR-496a-3p, mmu-miR-3079-3p, mmu-miR-223-3p, mmu-miR-615-5p, mmu-miR-7b-5p, mmu-miR-758-3p, mmu-miR-195a-5p, mmu-miR-107-3p, mmu-miR-9-5p
